Gene signatures from one study
Organism: Homo sapiens
Source: MSigDB 2026.2.Hs, chemical and genetic perturbations
Publication: Matthews CP et al., PMID 17363560

Activation of activator protein 1 (AP-1) and nuclear factor kappaB (NFkappaB)-dependent transcription is required for tumor promotion in cell culture models and transgenic mice. Dominant-negative c-Jun (TAM67) blocks AP-1 activation by dimerizing with Jun or Fos family proteins and blocks NFkappaB activation by interacting with NFkappaB p65. Two-stage [7,12-dimethylbenz(a)anthracene (DMBA)/12-O-tetradecanoylphorbol-13-acetate (TPA)] skin carcinogenesis experiments in a model relevant to human cancer risk, transgenic mice expressing human papillomavirus 16 E7 oncogene (K14-HPV16-E7), show E7-enhanced tumor promotion. A cross to K14-TAM67-expressing mice results in dramatic inhibition of tumor promoter-induced AP-1 luciferase reporter activation and papillomagenesis. Epithelial specific TAM67 expression inhibits tumorigenesis without affecting TPA- or E7-induced hyperproliferation of the skin. Thus, the mouse model enriches for TAM67 targets relevant to tumorigenesis rather than to general cell proliferation or hyperplasia, implicating a subset of AP-1- and/or NFkappaB-dependent genes. The aim of the present study was to identify target genes responsible for TAM67 inhibition of DMBA-TPA-induced tumorigenesis. Microarray expression analysis of epidermal tissues revealed small sets of genes in which expression is both up-regulated by tumor promoter and down-regulated by TAM67. Among these, cyclooxygenase-2 (Cox-2/Ptgs2) and osteopontin (Opn/Spp1) are known to be functionally significant in driving carcinogenesis. Results identify both Cox-2 and Opn as transcriptional targets of TAM67 with CRE, but not NFkappaB sites important in the Cox-2 promoter and an AP-1 site important in the Opn promoter.

MATTHEWS_AP1_TARGETS
Known targets of AP1 that were down-regulated by overexpression of TAM67, a dominant-negative form of JUN. Source: Table 2S. Study organism: Mus musculus.
17 genes: BCL3, CA3, CAV1, CD44, FLNC, HBEGF, IL33R, LBH, MGST1, MMP10, MVD, PLAUR, PTGS2, SPP1, SPRY1, STMN1, VIM

MATTHEWS_SKIN_CARCINOGENESIS_VIA_JUN
Genes up-regulated by skin tumor promoters but completely blocked by expression of TAM67, a dominan-negative form of JUN. Source: Table 1AS-1CS. Study organism: Mus musculus.
17 genes: LAMA3, CAAP1, CALML3, IL36B, PLAUR, ERO1A, NCF2, CES2, CXCL3, MUSTN1, SPP1, TRADD, GUCA2A, AHNAK, IGHD, RARG, ALOX5AP
